innate immune response-activating signaling pathway (GO:0002758)
Rattus norvegicus, miEAA, GO Annotations indirect mature

microRNAs (3):
- rno-miR-181c-5p
- rno-miR-27a-3p
- rno-miR-199a-5p
